WDR44
Homo sapiens, miEAA, NPInter mature

microRNAs (40):
- hsa-miR-126-3p
- hsa-miR-1276
- hsa-miR-1305
- hsa-miR-130a-3p
- hsa-miR-130b-3p
- hsa-miR-1323
- hsa-miR-181a-2-3p
- hsa-miR-19a-3p
- hsa-miR-19b-1-5p
- hsa-miR-203a-3p
- hsa-miR-2113
- hsa-miR-219a-2-3p
- hsa-miR-224-3p
- hsa-miR-298
- hsa-miR-301a-3p
- hsa-miR-301b-3p
- hsa-miR-373-3p
- hsa-miR-4252
- hsa-miR-4264
- hsa-miR-4282
- hsa-miR-4295
- hsa-miR-454-3p
- hsa-miR-510-5p
- hsa-miR-512-3p
- hsa-miR-513a-3p
- hsa-miR-518a-3p
- hsa-miR-522-3p
- hsa-miR-527
- hsa-miR-548a-3p
- hsa-miR-548c-3p
- hsa-miR-548e-3p
- hsa-miR-548f-3p
- hsa-miR-548o-3p
- hsa-miR-548p
- hsa-miR-548t-5p
- hsa-miR-570-3p
- hsa-miR-590-3p
- hsa-miR-607
- hsa-miR-616-3p
- hsa-miR-628-3p
